Organism: Homo sapiens
Source: SMPDB, Enrichment Map gene sets

Genes (13):
- AADAT (aminoadipate aminotransferase)
- AASS (aminoadipate-semialdehyde synthase)
- ACAT1 (acetyl-CoA acetyltransferase 1)
- ALDH7A1 (aldehyde dehydrogenase 7 family member A1)
- DHTKD1 (dehydrogenase E1 and transketolase domain containing 1)
- DLD (dihydrolipoamide dehydrogenase)
- DLST (dihydrolipoamide S-succinyltransferase)
- ECHS1 (enoyl-CoA hydratase, short chain 1)
- GCDH (glutaryl-CoA dehydrogenase)
- HADH (hydroxyacyl-CoA dehydrogenase)
- PIPOX (pipecolic acid and sarcosine oxidase)
- SLC25A2 (solute carrier family 25 member 2)
- SLC7A2 (solute carrier family 7 member 2)

Pathway: Saccharopinuria Hyperlysinemia II
Identifier: SMP0000239
